Disease: scabies
Species: Danio rerio
Database: Alliance of Genome Resources disease annotations
Description: A mite infestation that is a contagious ectoparasite skin infection caused by human itch mite Sarcoptes scabiei type hominis, which burrows into the upper layer of the skin but never below the stratum corneum causing severe itching and a rash found on the hands, folds of the wrist, elbow or knee, penis, breast, and shoulder blades.
Identifier: DOID:8295
Synonyms: infestation by Sarcoptes scabiei; infestation by Sarcoptes scabiei var hominis; sarcoptic itch; Sarcoptic Mange
Parent terms: is a mite infestation; is a Parasitic Skin Diseases
Evidence codes: IEA electronic annotation

Associated genes (1):
- cat (catalase): marker via orthology, IEA based on CAT (Hsa)
